supramolecular fiber
Canis lupus familiaris, Gene Ontology annotations

A polymer consisting of an indefinite number of protein or protein complex subunits that have polymerised to form a fiber-shaped structure.

Identifier: GO:0099512
Parent terms: is a supramolecular polymer
Child terms with annotated genes: microfibril (18); myosin filament (18); contractile muscle fiber (178); elastic fiber (24); cytoophidium (2); collagen beaded filament (7); polymeric cytoskeletal fiber (462)
Aspect: cellular component
Further genes annotated only to more specific terms: 653
Evidence codes: IEA electronic annotation

Genes annotated directly: located in, IEA (4):
SNCA, DES, SSNA1, ODAM
